Disease: Langerhans-cell histiocytosis
Species: Danio rerio
Database: Alliance of Genome Resources disease annotations
Description: A histiocytosis that is characterized by clonal proliferation of Langerhans cells.
Identifier: DOID:2571
Synonyms: generalized histiocytosis; Hand Schueller Christian Disease; Hand Schueller Christian Syndrome; Hand Schüller Christian Disease; Hand Schüller Christian Syndrome; Hashimoto-Pritzger Disease
Parent terms: is a interstitial lung disease; is a histiocytosis
Evidence codes: IEA electronic annotation

Associated genes (1):
- braf (B-Raf proto-oncogene, serine/threonine kinase): implicated via orthology, IEA based on Braf (Mmu)
